Pelophylax lessonae: curated Gene Ontology annotations
Source: UniProt-GOA
Evidence codes: EXP inferred from experiment; IDA direct assay; ISS sequence or structural similarity

calcium ion import into sarcoplasmic reticulum (biological process, GO:1990036)
- ATP2A1 (Sarcoplasmic/endoplasmic reticulum calcium ATPase 1): involved in, ISS

calcium ion transport (biological process, GO:0006816)
- ATP2A1: involved in, ISS

defense response to Gram-negative bacterium (biological process, GO:0050829)
- P83663 (Ranacyclin-E): involved in, IDA PMID:14636071
- P32414 (Esculentin-1): involved in, IDA PMID:8508915
- P32412 (Brevinin-1E): involved in, IDA PMID:8163497

defense response to Gram-positive bacterium (biological process, GO:0050830)
- P83663: involved in, IDA PMID:14636071
- P32414: involved in, IDA PMID:8508915
- P32412: involved in, IDA PMID:8163497

defense response to fungus (biological process, GO:0050832)
- P83663: involved in, IDA PMID:14636071

glycerol transmembrane transport (biological process, GO:0015793)
- AQPA (Aquaporin FA-CHIP): involved in, IDA PMID:7491270

hemolysis in another organism (biological process, GO:0044179)
- P32414: involved in, IDA in interaction with taxon 9606 PMID:8508915
- P32412: involved in, IDA PMID:8163497

male meiosis I (biological process, GO:0007141)
- ddx4 (Probable ATP-dependent RNA helicase DDX4): involved in, ISS

male meiotic nuclear division (biological process, GO:0007140)
- ddx4: involved in, ISS

melanin biosynthetic process from tyrosine (biological process, GO:0006583)
- Tyr (Tyrosinase): involved in, IDA PMID:19101648; involved in, IDA PMID:18950728; involved in, IDA PMID:6798971

mesenchyme migration (biological process, GO:0090131)
- Q5JAK4 (Smooth muscle actin): involved in, ISS

negative regulation of striated muscle contraction (biological process, GO:0045988)
- ATP2A1: involved in, ISS

neuropeptide signaling pathway (biological process, GO:0007218)
- P83683 (Orexigenic neuropeptide 26RFa): involved in, IDA PMID:14657341

piRNA processing (biological process, GO:0034587)
- ddx4: involved in, ISS

positive regulation of fast-twitch skeletal muscle fiber contraction (biological process, GO:0031448)
- ATP2A1: involved in, ISS

positive regulation of gene expression (biological process, GO:0010628)
- Q5JAK4: involved in, ISS (has input UniProtKB:E1C3A6)

positive regulation of release of sequestered calcium ion into cytosol (biological process, GO:0051281)
- P31231 (Calsequestrin-1): involved in, ISS

positive regulation of store-operated calcium channel activity (biological process, GO:1901341)
- P31231: involved in, ISS

protein homotetramerization (biological process, GO:0051289)
- Tyr: involved in, IDA PMID:6814426

regulation of store-operated calcium entry (biological process, GO:2001256)
- P31231: involved in, ISS

regulation of striated muscle contraction (biological process, GO:0006942)
- ATP2A1: involved in, ISS

spermatogenesis (biological process, GO:0007283)
- ddx4: involved in, ISS

transposable element silencing by piRNA-mediated DNA methylation (biological process, GO:0141196)
- ddx4: involved in, ISS

transposable element silencing by piRNA-mediated heterochromatin formation (biological process, GO:0141006)
- ddx4: acts upstream of positive effect, ISS

ATP binding (molecular function, GO:0005524)
- ATP2A1: enables, ISS

ATP hydrolysis activity (molecular function, GO:0016887)
- ddx4: enables, ISS
- actg1 (Actin, cytoplasmic 2): enables, ISS

P-type calcium transporter activity (molecular function, GO:0005388)
- ATP2A1: enables, ISS

calcium ion binding (molecular function, GO:0005509)
- ATP2A1: enables, ISS
- P02627 (Parvalbumin alpha): enables, IDA PMID:3501318
- P31231: enables, ISS

cannabinoid receptor activity (molecular function, GO:0004949)
- cnr1 (Cannabinoid receptor 1): enables, ISS

copper ion binding (molecular function, GO:0005507)
- Tyr: enables, IDA PMID:19101648

glycerol transmembrane transporter activity (molecular function, GO:0015168)
- AQPA: enables, IDA PMID:7491270

identical protein binding (molecular function, GO:0042802)
- P31231: enables, ISS

neuropeptide hormone activity (molecular function, GO:0005184)
- P83683: enables, IDA PMID:14657341

orexigenic neuropeptide QRFP receptor binding (molecular function, GO:0031854)
- P83683: enables, ISS

protein homodimerization activity (molecular function, GO:0042803)
- Tyr: enables, IDA PMID:6798971

tyrosinase activity (molecular function, GO:0004503)
- Tyr: enables, IDA PMID:18950728; enables, IDA PMID:19101648; enables, IDA PMID:6798971

H zone (cellular component, GO:0031673)
- ATP2A1: located in, ISS

I band (cellular component, GO:0031674)
- ATP2A1: located in, ISS

cell body (cellular component, GO:0044297)
- Q5JAK4: located in, ISS (part of mesenchymal stem cell)

cytoplasm (cellular component, GO:0005737)
- Q5JAK4: located in, ISS (part of mesenchymal stem cell)
- CRYAA (Alpha-crystallin A chain): located in, ISS
- ddx4: located in, ISS

cytoskeleton (cellular component, GO:0005856)
- Q5JAK3 (Cytoplasmic actin type 4): located in, ISS
- actg1: located in, ISS

dense body (cellular component, GO:0097433)
- Q5JAK3: located in, ISS
- actg1: located in, ISS

endoplasmic reticulum (cellular component, GO:0005783)
- ATP2A1: located in, ISS
- P31231: located in, ISS

endoplasmic reticulum membrane (cellular component, GO:0005789)
- ATP2A1: located in, ISS

endoplasmic reticulum-Golgi intermediate compartment (cellular component, GO:0005793)
- ATP2A1: located in, ISS

extracellular region (cellular component, GO:0005576)
- P40836 (Brevinin-1Eb): located in, EXP PMID:8163497
- P40840 (Brevinin-2Ed): located in, EXP PMID:8163497
- P40835 (Brevinin-1Ea): located in, EXP PMID:8163497
- P40846 (Esculentin-2B): located in, EXP PMID:8163497
- P40837 (Brevinin-2Ea): located in, EXP PMID:8163497
- P83663: located in, IDA PMID:14636071
- P40845 (Esculentin-2A): located in, EXP PMID:8163497
- P40838 (Brevinin-2Eb): located in, EXP PMID:8163497
- P32414: located in, IDA PMID:28012108; located in, IDA PMID:8508915
- P32412: located in, IDA PMID:8508915
- P40841 (Brevinin-2Ee): located in, EXP PMID:8163497

filopodium (cellular component, GO:0030175)
- Q5JAK4: located in, ISS (part of mesenchymal stem cell)

focal adhesion (cellular component, GO:0005925)
- Q5JAK3: located in, ISS
- actg1: located in, ISS

lamellipodium (cellular component, GO:0030027)
- Q5JAK4: located in, ISS (part of mesenchymal stem cell)

melanosome (cellular component, GO:0042470)
- Tyr: located in, IDA PMID:18950728; located in, IDA PMID:19101648

melanosome membrane (cellular component, GO:0033162)
- Tyr: located in, EXP PMID:19101648; located in, EXP PMID:18950728

membrane (cellular component, GO:0016020)
- ATP2A1: located in, ISS

mitochondrial matrix (cellular component, GO:0005759)
- P31231: located in, ISS

mitochondrial outer membrane (cellular component, GO:0005741)
- cnr1: located in, ISS

nucleus (cellular component, GO:0005634)
- CRYAA: located in, ISS

perinuclear region of cytoplasm (cellular component, GO:0048471)
- ATP2A1: located in, ISS

pi-body (cellular component, GO:0071546)
- ddx4: located in, ISS

piP-body (cellular component, GO:0071547)
- ddx4: located in, ISS

plasma membrane (cellular component, GO:0005886)
- AQPA: located in, IDA PMID:7491270
- Q5JAK3: located in, ISS
- cnr1: located in, ISS
- actg1: located in, ISS

presynapse (cellular component, GO:0098793)
- cnr1: located in, ISS

sarcoplasmic reticulum (cellular component, GO:0016529)
- ATP2A1: located in, ISS
- P31231: located in, ISS

sarcoplasmic reticulum lumen (cellular component, GO:0033018)
- P31231: located in, ISS

sarcoplasmic reticulum membrane (cellular component, GO:0033017)
- ATP2A1: located in, ISS
